Organism: Xenopus laevis
Source: Gene Ontology annotations
Aspect: molecular function
Evidence codes: IEA electronic annotation

Genes annotated directly: enables, IEA (8):
apob.L, vtgb1.L, vtga2.L, npc1.L, mttp.2.S, vtgb1.S, mttp.S, npc1l1.L

Further genes annotated to more specific terms (38):
atp8a1.L, plscr2.S, plekha8.L, atp11a.S, atp11a.L, plscr3.L, plscr1.L, osbpl6.S, cetp.L, gltp.L, atp9b.L, atp11b.L, atp8b3.L, cptp.L, plscr4.L, gltp.S, star.L, abca4.L, atp10b.L, atp10a.L, atp8b4.L, osbpl3.L, atp8a1.S, atp8b4.S, gltpd2.S,
osbpl6.L, star.S, abca1.S, stard3.L, osbpl3.S, bltp3b.L, vmp1.L, gltpd2.L, tmem41b.L, atp11c.L, atp11c.S, stard3.S, atp8b1.S

GO term: lipid carrier activity
Directly binding to a specific lipid and delivering it either to an acceptor molecule or to a specific location.
Identifier: GO:0005319
Parent terms: is a molecular carrier activity
Child terms with annotated genes: lipid transfer activity (18); intramembrane lipid carrier activity (22)
